endocardial cushion fusion
Mus musculus, Gene Ontology annotations

The cell-cell adhesion process of mesenchymal cardiac cushion cells that contributes to the process of cushion shaping.

Identifier: GO:0003274
Parent terms: is a cell adhesion involved in heart morphogenesis; is a cell-cell adhesion; part of endocardial cushion morphogenesis
Aspect: biological process
Evidence codes: IMP mutant phenotype

Genes annotated directly (5):
- Gata5 (GATA binding protein 5): involved in, IMP (part of aortic valve morphogenesis) PMID:21633169
- Acvr1 (activin A receptor, type 1): involved in, IMP (occurs in atrioventricular canal) PMID:16140292
- Cplane2 (ciliogenesis and planar polarity effector 2): acts upstream of or within, IMP PMID:29038301
- Tgfbr2 (transforming growth factor, beta receptor II): involved in, IMP (occurs in atrioventricular canal) PMID:20652948
- Tgfb2 (transforming growth factor, beta 2): involved in, IMP PMID:11390347
